# Lower thoracic interpediculate narrowness

Organism: Homo sapiens
Source: Human Phenotype Ontology gene annotations

A reduction of the distance between the lower thoracic vertebral pedicles.

Genes with this phenotype in their diseases (1):
- GNPTAB (N-acetylglucosamine-1-phosphate transferase subunits alpha and beta): mucolipidosis type II (OMIM:252500)

Identifier: HP:0008470
Synonyms: Narrowness of interpediculate distances in lower thoracic regions
Parent terms: is a Narrow vertebral interpedicular distance
